# epithelial cell-cell adhesion

Organism: Sus scrofa
Source: Gene Ontology annotations
Aspect: biological process
Evidence codes: IBA biological aspect of ancestor; IEA electronic annotation; ISS sequence or structural similarity

The attachment of an epithelial cell to another epithelial cell via adhesion molecules.

Genes annotated directly (5):
- DSG1 (desmoglein 1): involved in, IEA; ISS
- POPDC2 (popeye domain cAMP effector 2): involved in, IBA
- PLEKHA7 (pleckstrin homology domain containing A7): involved in, IBA
- POPDC3 (popeye domain cAMP effector 3): involved in, IBA
- POPDC1 (popeye domain cAMP effector 1): involved in, ISS; IBA; IEA

Genes annotated directly: involved in, IEA (5):
DSC2, ITGB5, KIFC3, SERPINB8, VCL

Further genes annotated to more specific terms (2):
- CCN3 (cellular communication network factor 3)
- KIT (KIT proto-oncogene, receptor tyrosine kinase)

Identifier: GO:0090136
Parent terms: is a cell-cell adhesion
Child terms with annotated genes: endothelial cell-cell adhesion (1); melanocyte adhesion (1)
